# lipid phosphatase activity

Organism: Danio rerio
Source: FishEnrichr library Phenotype GeneRIF Predicted zscore
Set type: genes predicted for the term from their co-expression with genes already linked to it

Genes (63):
adcyap1b apc appa appb arnt2 asic2 bhlhe22 cacng2a ccdc136b cdk5r1b cdx1b chd5 clstn1 cntn1b cplx2a crhb diras1a dmxl2 dpysl3 en2a eno2 fez1 fus fyna gabrb2a
galr2b gap43 gja1b glra1 gphna gsk3ba kif1b lef1 lurap1 mbpa mecp2 mespaa mlc1 myod1 ndrg4 nsfa ntrk3a nxph1 oxt ppp3ca pvalb7 rac3b s100b scn8aa shox
slc17a7a slc1a2b slc4a4a slc6a5 snap25a sox4b sptan1 srgap2 stmn4 thrb tshz3b vat1 zbtb4
